SNORD57 (Homo sapiens): relations recorded in curated interaction databases

SNORD57 interacts with RNA18S5 (IntAct) [PMID 27184079].